# vestibular neuronitis

Organism: Homo sapiens
Source: DISEASES (Jensen lab), experiments channel; confidence from 1 to 5

A inner ear infectious disease caused by a viral infection which involves inflammation of the vestibular nerve. It usually results as a complication of an upper respiratory infection. This causes sudden and severe vertigo, nausea and vomiting. Auditory symptoms are usually absent.

Genes annotated directly: confidence 1, TIGA (4):
- ANKRD30A (ankyrin repeat domain 30A)
- LMX1A (LIM homeobox transcription factor 1 alpha)
- SLC30A8 (solute carrier family 30 member 8)
- MED30 (mediator complex subunit 30)

Identifier: DOID:12683
Synonyms: Acute Peripheral Vestibulopathies; Acute Peripheral Vestibulopathy; Acute Vestibular Neuritis; Epidemic Neurolabyrinthitides; Epidemic Neurolabyrinthitis; Episodic Recurrent Vertigo
Parent terms: is a vestibulocochlear nerve disease; is a viral infectious disease
